# ATOH1 (atonal bHLH transcription factor 1)

Organism: Homo sapiens
Source: TFLink, small- and large-scale evidence

Targets (211):
STAT1, UGT8, CFAP95, AUP1, CTNNA1, UQCC4, COMMD1, CCDC163, SCAF1, NTAN1, MGME1, CCAR2, H3-3A, IFRD2, ZNF354B, NFYB, TFEB, SF3B6, KIAA0586, SART1, FBXL19, CALM1, DFFA, HMGB1, BUB1B,
COPS7B, UNK, ARL1, POM121C, ALG5, DNMT3B, USP30, ZNF337, FASTKD1, ATG13, PDE6D, ASXL1, XRCC5, SETD1A, FAM228B, NFAT5, NUFIP2, HES6, FAM227B, USPL1, HIKESHI, FERRY3, SNRPD3, TTC33, CIAO3,
CALM3, BANP, SLC27A5, KBTBD6, VRK1, ID2, EIF2B4, CHD2, GSK3A, GRK4, USP48, CRAMP1, STAU1, PSMC3, NDC1, C17orf75, GUCD1, NTHL1, NSL1, HTRA2, SAR1B, CCDC90B, AHCYL2, ARF6, PANK3,
FBXW9, MRM3, PANK4, MICOS13, TRAPPC3, GARS1, HTR5A, HARBI1, KBTBD4, HSD11B1L, NELFA, SLC35B4, STX6, SYMPK, HNRNPAB, ZNF354A, PPP1R37, AIRIM, ST3GAL2, C19orf53, MED27, HSPB9, CTDP1, TELO2, PSMD12,
SFSWAP, NUP153, ZFAT, H4C1, ZBTB35, MRPL39, ZNF749, SLF1, CHD1L, TEFM, CAMLG, PRCC, PPP1R12C, TIMM9, NPRL2, PPP1R12B, BRF1, STAT3, FOXA3, DYNC1I2, NUDCD1, PTDSS2, NUCKS1, ARMC8, ABCF2,
RPL36, EDEM2, SCNM1, CEP44, GOLM2, KAT6A, EXOSC8, PPRC1, SNX5, SMARCE1, MAF1, DCLRE1A, BOLA1, MRPS15, SRGAP1, ARHGAP45, SNX17, GBA1, ZNF444, PDE12, AP3S2, KCTD5, LYSMD1, CNOT6, BRPF1,
PRPF31, ORMDL3, TIMM22, ATP5F1D, CALM2, FAF2, TBL3, DTWD1, CDCA3, GUSB, KAT2A, ADAP2, IPO7, MMACHC, SHARPIN, MAP2K1, NDUFS3, KIAA0825, COMMD7, MED18, CIAO1, H3C1, MRPL24, GLOD4, TATDN3,
CCDC117, PIPOX, FEM1A, ANKRD26, RAD51AP1, CLPB, CHCHD3, RNF139, NOP14, WNK1, TSC2, TMEM115, CYB561D2, CCT4, GGNBP2, BOD1, ENY2, MUC2, RPS7, METTL15, NHLRC2, TFPT, PHF12, MXI1, SF3A3,
FBXO8, CEP350, EXD2, HDGF, CHMP4B, COX7C, TIPIN, COXFA4L3, SNRNP35, CMSS1, TMEM127
